positive regulation of intrinsic apoptotic signaling pathway by p53 class mediator
Homo sapiens, Gene Ontology annotations

Any process that activates or increases the frequency, rate or extent of intrinsic apoptotic signaling pathway by p53 class mediator.

Identifier: GO:1902255
Synonyms: positive regulation of intrinsic apoptotic signaling pathway by signal transduction by p53 class mediator; up regulation of intrinsic apoptotic signaling pathway by p53 class mediator; up regulation of intrinsic apoptotic signaling pathway by signal transduction by p53 class mediator; up-regulation of intrinsic apoptotic signaling pathway by p53 class mediator; up-regulation of intrinsic apoptotic signaling pathway by signal transduction by p53 class mediator; upregulation of intrinsic apoptotic signaling pathway by p53 class mediator
Parent terms: is a positive regulation of signal transduction by p53 class mediator; is a regulation of intrinsic apoptotic signaling pathway by p53 class mediator; is a positive regulation of intrinsic apoptotic signaling pathway
Regulates: positively regulates intrinsic apoptotic signaling pathway by p53 class mediator
Child terms with annotated genes: positive regulation of intrinsic apoptotic signaling pathway in response to DNA damage by p53 class mediator (1)
Aspect: biological process
Evidence codes: IDA direct assay; IMP mutant phenotype; ISS sequence or structural similarity

Genes annotated directly (8):
- EIF5A (eukaryotic translation initiation factor 5A): involved in, IDA PMID:15371445
- UBB (ubiquitin B): acts upstream of or within, IDA PMID:17571083
- PDCD5 (programmed cell death 5): involved in, ISS
- TP53BP1 (tumor protein p53 binding protein 1): involved in, IMP PMID:17805299
- MYC (MYC proto-oncogene, bHLH transcription factor): involved in, IDA (negatively regulates cell cycle G2/M phase transition) PMID:10962037
- MIR186 (microRNA 186): acts upstream of, IDA PMID:27714074
- MSX1 (msh homeobox 1): involved in, IDA PMID:15705871
- RPS7 (ribosomal protein S7): involved in, IMP PMID:17310983

Further genes annotated to more specific terms (1):
RPL26
